Gene list: Dementia, Vascular
Species: Homo sapiens
Database: Enrichr library DisGeNET
Set type: genes associated with a disease
Resource: https://www.disgenet.org

Genes (79):
- ACE (angiotensin I converting enzyme)
- ACHE (acetylcholinesterase (Yt blood group))
- ADORA2A (adenosine A2a receptor)
- AGER (advanced glycosylation end-product specific receptor)
- AGT (angiotensinogen)
- APOB (apolipoprotein B)
- APOE (apolipoprotein E)
- APP (amyloid beta precursor protein)
- AVP (arginine vasopressin)
- BCHE (butyrylcholinesterase)
- BDNF (brain derived neurotrophic factor)
- C5AR1 (complement C5a receptor 1)
- CETP (cholesteryl ester transfer protein)
- CHAT (choline O-acetyltransferase)
- CHRFAM7A (CHRNA7 (exons 5-10) and FAM7A (exons A-E) fusion)
- CLDN1 (claudin 1)
- CLDN7 (claudin 7)
- CRP (C-reactive protein)
- CSF2 (colony stimulating factor 2)
- CST3 (cystatin C)
- CTSD (cathepsin D)
- EGF (epidermal growth factor)
- EIF4E (eukaryotic translation initiation factor 4E)
- EPO (erythropoietin)
- ESR1 (estrogen receptor 1)
- F11 (coagulation factor XI)
- FGFR1 (fibroblast growth factor receptor 1)
- FLT1 (fms related receptor tyrosine kinase 1)
- FN1 (fibronectin 1)
- GAP43 (growth associated protein 43)
- GPI (glucose-6-phosphate isomerase)
- GPX1 (glutathione peroxidase 1)
- GRIA2 (glutamate ionotropic receptor AMPA type subunit 2)
- GSTO1 (glutathione S-transferase omega 1)
- HMGCR (3-hydroxy-3-methylglutaryl-CoA reductase)
- HSPA1A (heat shock protein family A (Hsp70) member 1A)
- HSPA1B (heat shock protein family A (Hsp70) member 1B)
- HSPA4 (heat shock protein family A (Hsp70) member 4)
- HTRA1 (HtrA serine peptidase 1)
- IGF1 (insulin like growth factor 1)
- IL1A (interleukin 1 alpha)
- IL1B (interleukin 1 beta)
- IL6 (interleukin 6)
- KLK4 (kallikrein related peptidase 4)
- KLK6 (kallikrein related peptidase 6)
- LAMC2 (laminin subunit gamma 2)
- LCN2 (lipocalin 2)
- LPA (lipoprotein(a))
- MMP2 (matrix metallopeptidase 2)
- MMP9 (matrix metallopeptidase 9)
- MTHFR (methylenetetrahydrofolate reductase)
- MTOR (mechanistic target of rapamycin kinase)
- NAT2 (N-acetyltransferase 2)
- NOTCH3 (notch receptor 3)
- PEBP1 (phosphatidylethanolamine binding protein 1)
- PENK (proenkephalin)
- PHLDB2 (pleckstrin homology like domain family B member 2)
- PLA2G2A (phospholipase A2 group IIA)
- PLEK (pleckstrin)
- PLG (plasminogen)
- PON1 (paraoxonase 1)
- PON2 (paraoxonase 2)
- PRNP (prion protein (Kanno blood group))
- PSEN1 (presenilin 1)
- PTCRA (pre T cell antigen receptor alpha)
- RPS6 (ribosomal protein S6)
- SDHAF1 (succinate dehydrogenase complex assembly factor 1)
- SERPINA3 (serpin family A member 3)
- SLC6A4 (solute carrier family 6 member 4)
- SNCA (synuclein alpha)
- SREBF2 (sterol regulatory element binding transcription factor 2)
- SST (somatostatin)
- SYK (spleen associated tyrosine kinase)
- TGFB1 (transforming growth factor beta 1)
- TIMP4 (TIMP metallopeptidase inhibitor 4)
- TNF (tumor necrosis factor)
- TNFSF14 (TNF superfamily member 14)
- TP53 (tumor protein p53)
- VEGFA (vascular endothelial growth factor A)
